# Macrophage, Lung, Renal adenocarcinoma

Organism: Mus musculus
Source: CellMarker 2.0
Tissue: Lung
Condition: Renal adenocarcinoma

Marker genes (3):
- Apoe (apolipoprotein E): experiment (PMID 34133923)
- Lyz2 (lysozyme 2): experiment (PMID 34133923)
- Spp1 (secreted phosphoprotein 1): experiment (PMID 34133923)

Cell Ontology: CL:0000235
Papers: Tumor vessel co-option probed by single-cell analysis. Cell reports 2021 (PMID 34133923)
